hemoglobin binding
Homo sapiens, Gene Ontology annotations

Binding to hemoglobin, an oxygen carrying, conjugated protein containing four heme groups and globin.

Identifier: GO:0030492
Synonyms: haemoglobin binding
Parent terms: is a protein binding
Child terms with annotated genes: hemoglobin alpha binding (5)
Aspect: molecular function
Evidence codes: IDA direct assay; IEA electronic annotation; NAS non-traceable author statement

Genes annotated directly (5):
- HPR (haptoglobin-related protein): enables, NAS PMID:2987228; IEA
- SLC4A1 (solute carrier family 4 member 1 (Diego blood group)): enables, IEA
- HP (haptoglobin): enables, IDA PMID:19740759
- AHSP (alpha hemoglobin stabilizing protein): enables, NAS PMID:12066189; IEA
- HBB (hemoglobin subunit beta): enables, IDA PMID:1512262

Further genes annotated to more specific terms (4):
HBD, HBE1, HBG1, HBG2
